MIR17HG
Homo sapiens, miEAA, NPInter mature

microRNAs (76):
hsa-miR-10b-3p, hsa-miR-1244, hsa-miR-1248, hsa-miR-1252-5p, hsa-miR-1288-3p, hsa-miR-130a-3p, hsa-miR-130b-3p, hsa-miR-1323, hsa-miR-138-1-3p, hsa-miR-140-3p, hsa-miR-153-3p, hsa-miR-155-3p, hsa-miR-183-3p, hsa-miR-1911-3p, hsa-miR-1972, hsa-miR-19a-3p, hsa-miR-19b-1-5p, hsa-miR-19b-2-5p, hsa-miR-2117, hsa-miR-214-3p, hsa-miR-223-3p, hsa-miR-2909, hsa-miR-301a-3p, hsa-miR-301b-3p, hsa-miR-302a-3p,
hsa-miR-302b-3p, hsa-miR-302c-3p, hsa-miR-302d-3p, hsa-miR-302e, hsa-miR-3120-3p, hsa-miR-3162-5p, hsa-miR-3169, hsa-miR-3182, hsa-miR-33b-3p, hsa-miR-346, hsa-miR-369-3p, hsa-miR-372-3p, hsa-miR-373-3p, hsa-miR-380-3p, hsa-miR-425-5p, hsa-miR-4255, hsa-miR-4273, hsa-miR-4294, hsa-miR-4295, hsa-miR-4320, hsa-miR-4328, hsa-miR-454-3p, hsa-miR-490-3p, hsa-miR-495-3p, hsa-miR-500a-3p,
hsa-miR-501-3p, hsa-miR-502-3p, hsa-miR-507, hsa-miR-515-3p, hsa-miR-519e-3p, hsa-miR-520a-3p, hsa-miR-520b-3p, hsa-miR-520c-3p, hsa-miR-520d-3p, hsa-miR-520e-3p, hsa-miR-548c-3p, hsa-miR-548o-3p, hsa-miR-548v, hsa-miR-557, hsa-miR-578, hsa-miR-579-3p, hsa-miR-621, hsa-miR-624-3p, hsa-miR-643, hsa-miR-664a-3p, hsa-miR-761, hsa-miR-891a-5p, hsa-miR-922, hsa-miR-936, hsa-miR-943,
hsa-miR-944
